Organism: Homo sapiens
Source: Enrichr library Virus-Host PPI P-HIPSTer 2020
Set type: human proteins that interact, or are predicted to interact, with a virus or viral protein
Resource: http://phipster.org/

Genes (34):
- YWHAB (tyrosine 3-monooxygenase/tryptophan 5-monooxygenase activation protein beta)
- CDK2 (cyclin dependent kinase 2)
- CDC23 (cell division cycle 23)
- SRC (SRC proto-oncogene, non-receptor tyrosine kinase)
- CENPA (centromere protein A)
- TCERG1 (transcription elongation regulator 1)
- NPM1 (nucleophosmin 1)
- ESR1 (estrogen receptor 1)
- TRIM28 (tripartite motif containing 28)
- CHERP (calcium homeostasis endoplasmic reticulum protein)
- CSNK2A1 (casein kinase 2 alpha 1)
- SFN (stratifin)
- UBC (ubiquitin C)
- MSN (moesin)
- YWHAQ (tyrosine 3-monooxygenase/tryptophan 5-monooxygenase activation protein theta)
- H2AC11 (H2A clustered histone 11)
- EP300 (EP300 lysine acetyltransferase)
- H3-4 (H3.4 histone, cluster member)
- STAT1 (signal transducer and activator of transcription 1)
- PRPF40A (pre-mRNA processing factor 40A)
- GRB2 (growth factor receptor bound protein 2)
- H3C1 (H3 clustered histone 1)
- CTNNB1 (catenin beta 1)
- YWHAH (tyrosine 3-monooxygenase/tryptophan 5-monooxygenase activation protein eta)
- YWHAZ (tyrosine 3-monooxygenase/tryptophan 5-monooxygenase activation protein zeta)
- CREBBP (CREB binding lysine acetyltransferase)
- H2AC7 (H2A clustered histone 7)
- HLA-C (major histocompatibility complex, class I, C)
- H4C1 (H4 clustered histone 1)
- APP (amyloid beta precursor protein)
- YWHAG (tyrosine 3-monooxygenase/tryptophan 5-monooxygenase activation protein gamma)
- BAG3 (BAG cochaperone 3)
- FN1 (fibronectin 1)
- YWHAE (tyrosine 3-monooxygenase/tryptophan 5-monooxygenase activation protein epsilon)

Gene set: Human adenovirus 41 E2A DBP
